positive regulation of cytokine production involved in inflammatory response
Rattus norvegicus, Gene Ontology annotations

Any process that activates or increases the frequency, rate or extent of cytokine production involved in inflammatory response.

Identifier: GO:1900017
Parent terms: is a positive regulation of cytokine production; is a regulation of cytokine production involved in inflammatory response
Regulates: positively regulates cytokine production involved in inflammatory response
Aspect: biological process
Evidence codes: IBA biological aspect of ancestor; IEA electronic annotation; ISO sequence orthology; ISS sequence or structural similarity

Genes annotated directly (8):
- Card9 (caspase recruitment domain family, member 9): involved in, ISS; IEA; ISO
- Hif1a (hypoxia inducible factor 1 subunit alpha): involved in, ISS; ISO
- Il17ra (interleukin 17 receptor A): acts upstream of or within, ISO | involved in, IBA; IEA; ISO
- Il17rc (interleukin 17 receptor C): acts upstream of or within, ISO | involved in, IBA
- Il17re (interleukin 17 receptor E): involved in, IBA
- Mir324 (microRNA 324): acts upstream of or within, ISO | involved in, IEA
- Mir675 (microRNA 675): acts upstream of, ISO
- Tnf (tumor necrosis factor): acts upstream of, ISO | acts upstream of or within, ISO

Genes annotated directly: acts upstream of or within, ISO (8):
Il17b, Il17a, Pla2g3, Kpna6, Ankrd42, Il17c, Gpsm3, Il17f

Genes annotated directly: involved in, IEA; ISO (6):
Cd6, Gbp5, Nod2, Stat3, Tlr6, Myd88

Genes annotated directly: involved in, ISO (11):
- Appl1 (adaptor protein, phosphotyrosine interacting with PH domain and leucine zipper 1)
- Cd74 (CD74 molecule)
- Clec7a (C-type lectin domain containing 7A)
- Il17d (interleukin 17D)
- Il6 (interleukin 6)
- Mapk9 (mitogen-activated protein kinase 9)
- Tarm1 (T cell-interacting, activating receptor on myeloid cells 1)
- Ticam1 (TIR domain containing adaptor molecule 1)
- Tlr3 (toll-like receptor 3)
- Tlr4 (toll-like receptor 4)
- Xbp1 (X-box binding protein 1)
